# nitric oxide catabolic process

Organism: Homo sapiens
Source: Gene Ontology annotations
Aspect: biological process
Evidence codes: IDA direct assay; IEA electronic annotation

The chemical reactions and pathways resulting in the breakdown of nitric oxide, nitrogen monoxide (NO), a colorless gas only slightly soluble in water.

Genes annotated directly (2):
- CYGB (cytoglobin): involved in, IDA PMID:28671819; IEA
- POR (cytochrome p450 oxidoreductase): involved in, IEA

Identifier: GO:0046210
Synonyms: nitric oxide breakdown; nitric oxide catabolism; nitric oxide degradation
Parent terms: is a catabolic process; is a nitric oxide metabolic process
